GO term: flap endonuclease activity
Species: Xenopus laevis
Database: Gene Ontology annotations
Description: Catalysis of the cleavage of a flap structure in DNA, but not other DNA structures; processes the ends of Okazaki fragments in lagging strand DNA synthesis.
Identifier: GO:0048256
Parent terms: is a DNA endonuclease activity; is a hydrolase activity, acting on ester bonds
Child terms with annotated genes: 5'-flap endonuclease activity (4)
Aspect: molecular function
Evidence codes: ISS sequence or structural similarity

Genes annotated directly (1):
- exo1.S (exonuclease 1 S homeolog): enables, ISS

Further genes annotated to more specific terms (4):
dna2.S, fen1.L, fen1.S, slx1a.L
